Organism: Homo sapiens
Source: Enrichr library Rare Diseases GeneRIF Gene Lists
Set type: genes associated with a disease
Resource: https://www.ncbi.nlm.nih.gov/gene/about-generif

Genes (19):
- SSH2 (slingshot protein phosphatase 2)
- PKP4 (plakophilin 4)
- DENND1B (DENN domain containing 1B)
- MYC (MYC proto-oncogene, bHLH transcription factor)
- BTRC (beta-transducin repeat containing E3 ubiquitin protein ligase)
- PPARGC1A (PPARG coactivator 1 alpha)
- MTOR (mechanistic target of rapamycin kinase)
- ULK1 (unc-51 like autophagy activating kinase 1)
- CCND1 (cyclin D1)
- PRKAA1 (protein kinase AMP-activated catalytic subunit alpha 1)
- GPNMB (glycoprotein nmb)
- PRKAB1 (protein kinase AMP-activated non-catalytic subunit beta 1)
- PTEN (phosphatase and tensin homolog)
- CTNNB1 (catenin beta 1)
- FLCN (folliculin)
- FNIP1 (folliculin interacting protein 1)
- PTCH1 (patched 1)
- FNIP2 (folliculin interacting protein 2)
- GABARAP (GABA type A receptor-associated protein)

Gene list: Birt-Hogg-Dube syndrome
